Organism: Homo sapiens
Source: Harmonizome dataset GO Biological Process Annotations 2025
Set type: biological process
Association: gene-biological process associations from curated gene annotations
Measurement: association by literature curation

Genes (24):
- AMBRA1 (autophagy and beclin 1 regulator 1)
- BCL6 (BCL6 transcription repressor)
- CD46 (CD46 molecule)
- CR1 (complement C3b/C4b receptor 1 (Knops blood group))
- CTLA4 (cytotoxic T-lymphocyte associated protein 4)
- DUSP10 (dual specificity phosphatase 10)
- FANCA (FA complementation group A)
- FOXO3 (forkhead box O3)
- FOXP3 (forkhead box P3)
- HLA-G (major histocompatibility complex, class I, G)
- IL4I1 (interleukin 4 induced 1)
- IRF1 (interferon regulatory factor 1)
- KAT2A (lysine acetyltransferase 2A)
- KAT5 (lysine acetyltransferase 5)
- KCNK18 (potassium two pore domain channel subfamily K member 18)
- LAG3 (lymphocyte activating 3)
- LILRB2 (leukocyte immunoglobulin like receptor B2)
- LILRB4 (leukocyte immunoglobulin like receptor B4)
- MDK (midkine)
- PSG9 (pregnancy specific beta-1-glycoprotein 9)
- SOCS1 (suppressor of cytokine signaling 1)
- SOX12 (SRY-box transcription factor 12)
- TNFSF4 (TNF superfamily member 4)
- VSIR (V-set immunoregulatory receptor)

Set: regulation of regulatory T cell differentiation
Any process that modulates the frequency, rate or extent of differentiation of regulatory T cells. (Gene Ontology, GO_0045589)
Link: http://amigo.geneontology.org/amigo/term/GO:0045589
